# very-long-chain 3-oxoacyl-CoA reductase activity

Organism: Caenorhabditis elegans
Source: Gene Ontology annotations
Aspect: molecular function
Evidence codes: IEA electronic annotation

Catalysis of the reaction: a very-long-chain (3R)-3-hydroxyacyl-CoA + NADP+ = a very-long-chain 3-oxoacyl-CoA + H+ + NADPH. This reaction is the second (reduction) step of the four-step fatty acid elongation cycle in the endoplasmic reticulum that extends fatty acids of C-16 or longer with an additional 2-C unit.

Genes annotated directly (1):
- let-767 (Very-long-chain 3-oxooacyl-coA reductase let-767): enables, IEA

Identifier: GO:0141040
Parent terms: is a oxidoreductase activity, acting on the CH-OH group of donors, NAD or NADP as acceptor
